inviable spore with abnormal shape
Schizosaccharomyces pombe, PomBase single-locus phenotype annotations

A viability phenotype in which a spore is unable to survive under conditions in which wild type spores survive, and has an abnormal shape. An inviable spore does not germinate.

Identifier: FYPO:0002427
Synonyms: lethal; spore with abnormal shape
Parent terms: is a abnormal cell shape; is a inviable spore
Child terms with annotated genes: inviable small spore with abnormal shape (2)

Genes whose perturbation gives this phenotype (5):
- arc3 (ARP2/3 actin-organizing complex subunit Arc21): arc3delta (deletion, microscopy) PMID:23697806
- hem15 (ferrochelatase Hem15): hem15delta (deletion, microscopy) PMID:23697806
- pik3 (phosphatidylinositol 3-kinase Pik3): pik3delta (deletion, microscopy) PMID:12557273; pik3delta (deletion, microscopy) PMID:15189449
- SPOM_SPAC6B12.13 (protein phosphatase inhibitor): SPAC6B12.13delta (deletion, microscopy) PMID:23697806
- ucp3 (GTPase-activating protein Ucp3): ucp3delta (deletion, microscopy) PMID:23697806

Further genes annotated to more specific terms (2):
vps17 vps5
